Pathway: acetone degradation I (to methylglyoxal)
Species: Homo sapiens
Database: HumanCyc, ConsensusPathDB

Genes (10):
AKR1B10 CYP4X1 CYP2A6 ADH1B CYP2S1 ADH1A CYP2E1 CYP2U1 ADH1C AKR1B1
